Organism: Homo sapiens
Source: miEAA, GO Annotations indirect mature

microRNAs (99):
- hsa-let-7b-5p
- hsa-let-7e-5p
- hsa-let-7i-5p
- hsa-miR-106a-3p
- hsa-miR-10a-5p
- hsa-miR-10b-5p
- hsa-miR-1182
- hsa-miR-122-5p
- hsa-miR-1224-3p
- hsa-miR-125a-3p
- hsa-miR-1267
- hsa-miR-1273h-5p
- hsa-miR-129-5p
- hsa-miR-130a-3p
- hsa-miR-130b-3p
- hsa-miR-150-5p
- hsa-miR-155-5p
- hsa-miR-181c-5p
- hsa-miR-1827
- hsa-miR-186-3p
- hsa-miR-18a-5p
- hsa-miR-18b-5p
- hsa-miR-193b-3p
- hsa-miR-203b-3p
- hsa-miR-222-3p
- hsa-miR-301a-3p
- hsa-miR-301b-3p
- hsa-miR-30b-3p
- hsa-miR-30c-1-3p
- hsa-miR-30c-2-3p
- hsa-miR-3135b
- hsa-miR-3151-5p
- hsa-miR-324-5p
- hsa-miR-339-5p
- hsa-miR-3650
- hsa-miR-3652
- hsa-miR-3666
- hsa-miR-367-5p
- hsa-miR-3672
- hsa-miR-3689a-3p
- hsa-miR-3689b-3p
- hsa-miR-3689c
- hsa-miR-3689d
- hsa-miR-378a-5p
- hsa-miR-3934-5p
- hsa-miR-4293
- hsa-miR-4295
- hsa-miR-4300
- hsa-miR-4421
- hsa-miR-4430
- hsa-miR-4524a-3p
- hsa-miR-4524b-3p
- hsa-miR-454-3p
- hsa-miR-4635
- hsa-miR-4649-3p
- hsa-miR-4680-5p
- hsa-miR-4684-5p
- hsa-miR-4735-3p
- hsa-miR-484
- hsa-miR-486-3p
- hsa-miR-503-3p
- hsa-miR-504-3p
- hsa-miR-520g-3p
- hsa-miR-520h
- hsa-miR-544b
- hsa-miR-5591-5p
- hsa-miR-5690
- hsa-miR-5699-3p
- hsa-miR-593-3p
- hsa-miR-6090
- hsa-miR-615-3p
- hsa-miR-640
- hsa-miR-6721-5p
- hsa-miR-6726-5p
- hsa-miR-6732-3p
- hsa-miR-6778-3p
- hsa-miR-6779-5p
- hsa-miR-6780a-5p
- hsa-miR-6788-5p
- hsa-miR-6790-3p
- hsa-miR-6812-3p
- hsa-miR-6818-3p
- hsa-miR-6821-3p
- hsa-miR-6827-5p
- hsa-miR-6864-3p
- hsa-miR-6895-3p
- hsa-miR-7-1-3p
- hsa-miR-7-2-3p
- hsa-miR-7-5p
- hsa-miR-7158-3p
- hsa-miR-764
- hsa-miR-7977
- hsa-miR-8055
- hsa-miR-873-5p
- hsa-miR-887-5p
- hsa-miR-890
- hsa-miR-920
- hsa-miR-92a-2-5p
- hsa-miR-935

microRNA set: interleukin-2 receptor binding (GO:0005134)
